microRNA set: NONHSAG024601
Species: Homo sapiens
Database: miEAA, NPInter mature

microRNAs (4):
- hsa-miR-485-3p
- hsa-miR-6884-5p
- hsa-miR-652-3p
- hsa-miR-744-3p
